Organism: Homo sapiens
Source: Probes & Drugs

Targets (4):
- BMX (BMX non-receptor tyrosine kinase): cellular pActivity 6.94
- BTK (Bruton tyrosine kinase): covalent; biochemical pActivity 8.29; cellular pActivity 8.29
- EGFR (epidermal growth factor receptor): cellular pActivity 7.1
- ITK (IL2 inducible T cell kinase): cellular pActivity 5.66

Compound: PD224897
